# Norovirus Hu/GII.4/Doonside/NSW536I/2011/AU VP1

Organism: Homo sapiens
Source: Enrichr library Virus-Host PPI P-HIPSTer 2020
Set type: human proteins that interact, or are predicted to interact, with a virus or viral protein
Resource: http://phipster.org/

Genes (56):
- LILRB2 (leukocyte immunoglobulin like receptor B2)
- SRC (SRC proto-oncogene, non-receptor tyrosine kinase)
- UBD (ubiquitin like modifier D)
- AP2A1 (adaptor related protein complex 2 subunit alpha 1)
- SUMO2 (small ubiquitin like modifier 2)
- HLA-A (major histocompatibility complex, class I, A)
- FLNA (filamin A)
- YWHAQ (tyrosine 3-monooxygenase/tryptophan 5-monooxygenase activation protein theta)
- PIK3R1 (phosphoinositide-3-kinase regulatory subunit 1)
- ARHGEF4 (Rho guanine nucleotide exchange factor 4)
- CD8A (CD8 subunit alpha)
- SQSTM1 (sequestosome 1)
- NPM1 (nucleophosmin 1)
- ATM (ATM serine/threonine kinase)
- B2M (beta-2-microglobulin)
- YWHAE (tyrosine 3-monooxygenase/tryptophan 5-monooxygenase activation protein epsilon)
- YWHAG (tyrosine 3-monooxygenase/tryptophan 5-monooxygenase activation protein gamma)
- ERBB3 (erb-b2 receptor tyrosine kinase 3)
- CTNNB1 (catenin beta 1)
- YWHAB (tyrosine 3-monooxygenase/tryptophan 5-monooxygenase activation protein beta)
- LGALS1 (galectin 1)
- THBS1 (thrombospondin 1)
- ENO1 (enolase 1)
- YWHAH (tyrosine 3-monooxygenase/tryptophan 5-monooxygenase activation protein eta)
- GRK2 (G protein-coupled receptor kinase 2)
- EP300 (EP300 lysine acetyltransferase)
- ELAVL1 (ELAV like RNA binding protein 1)
- BAG3 (BAG cochaperone 3)
- MSN (moesin)
- IGSF8 (immunoglobulin superfamily member 8)
- TARS1 (threonyl-tRNA synthetase 1)
- TRIM21 (tripartite motif containing 21)
- TERF1 (telomeric repeat binding factor 1)
- EGFR (epidermal growth factor receptor)
- BRCA1 (BRCA1 DNA repair associated)
- CDK2 (cyclin dependent kinase 2)
- YWHAZ (tyrosine 3-monooxygenase/tryptophan 5-monooxygenase activation protein zeta)
- SUMO1 (small ubiquitin like modifier 1)
- STAT1 (signal transducer and activator of transcription 1)
- RELA (RELA proto-oncogene, NF-kB subunit)
- NFKB1 (nuclear factor kappa B subunit 1)
- FN1 (fibronectin 1)
- PSMB6 (proteasome 20S subunit beta 6)
- TERF2 (telomeric repeat binding factor 2)
- APP (amyloid beta precursor protein)
- PFAS (phosphoribosylformylglycinamidine synthase)
- ERBB2 (erb-b2 receptor tyrosine kinase 2)
- GRB2 (growth factor receptor bound protein 2)
- LILRB1 (leukocyte immunoglobulin like receptor B1)
- EZR (ezrin)
- ITGA4 (integrin subunit alpha 4)
- VCAM1 (vascular cell adhesion molecule 1)
- SFN (stratifin)
- KIR3DS1 (killer cell immunoglobulin like receptor, three Ig domains and short cytoplasmic tail 1)
- UBC (ubiquitin C)
- STAT3 (signal transducer and activator of transcription 3)
